# voltage-gated sodium channel activity involved in bundle of His cell action potential

Organism: Rattus norvegicus
Source: Gene Ontology annotations
Aspect: molecular function
Evidence codes: ISO sequence orthology; ISS sequence or structural similarity

Enables the transmembrane transfer of a sodium ion by a voltage-gated channel through the plasma membrane of a bundle of His cardiac muscle cell contributing to the depolarization phase of an action potential. A voltage-gated channel is a channel whose open state is dependent on the voltage across the membrane in which it is embedded.

Genes annotated directly (1):
- Scn5a (sodium voltage-gated channel alpha subunit 5): enables, ISS; ISO

Identifier: GO:0086061
Synonyms: voltage-gated sodium channel activity involved in bundle of His cardiac muscle cell action potential
Parent terms: is a voltage-gated sodium channel activity involved in cardiac muscle cell action potential
